# dorsal juxtacommissural pretectal nucleus

Organism: Mus musculus
Source: Enrichr library Allen Brain Atlas
Set type: genes expressed above or below the brain average in a brain structure
Resource: http://www.brain-map.org/

Up-regulated or higher (301):
1700024G13Rik, Abcc4, Abcg2, Adamts15, Agbl5, Agtrap, Ahnak, Ak7, Akap14, Akna, Akr7a5, Aldh4a1, Aldoc, Alpi, Amn1, Ankrd23, Ankrd44, Ankrd6, Anxa2, Armc3, As3mt, Axin2, Bbs1, Bcar3, Bdh2,
C10ORF107, C11ORF88, C12ORF65, C15ORF26, C19ORF57, C1ORF189, C1ORF192, C20ORF96, C21ORF62, C22ORF23, C2ORF61, C2ORF81, C8ORF59, C9ORF117, C9ORF40, C9ORF9, Ca9, Cacfd1, CALML5, Ca3, Ccdc13, Ccdc180, Ccdc57, Ccdc60, Ccdc89,
Ccr2, Cd109, Cd82, Cdh20, Cdhr4, Cfap100, Cfap52, Cga, Chchd4, Chek2, Chrna3, Cnmd, Cnpy4, Cobll1, Col16a1, Colec10, Cr1l, Crx, Crybg3, Csnk1g3, Cspp1, Csrp2, Cst11, Ctrl, Ctsc,
CXORF23, Dalrd3, Dbi, Dlec1, Dnai3, Dnai4, Dnaja4, Dnajb13, Dnajc3, Dnase1, Dpp4, Drc2, Dydc1, Dynlrb2, Dynlt4, Eef2kmt, Efhc1, Enkur, Etv4, Fads1, Fads2, Ffar2, Fhad1, Frem2, Frmpd2,
Ftmt, Fxyd3, Fzd6, Galnt7, Gdf5, Gk5, Gnpda2, Gp1bb, Gpr151, Gpr179, Gpr37l1, Gpr55, Grin2d, Haus1, Hc, Hipk1, Hycc1, Id1, Ifitm3, Ift122, Ift81, Il4i1, Inhbe, Inmt, Insl6,
Iqcg, Iqub, Itga1, Itm2b, Jpt2, Kctd8, KIAA1407, Kif13a, Kif27, Kremen1, Krt75, Lctl, Lefty2, Lman1l, LOC100130301, Lpar5, Lratd2, Lrrc18, Lrrc3b, Lrrc46, Mall, Marveld1, Meig1, Mgat4c, Mob3a,
Morn3, Morn5, Mr1, Mro, Mrrf, Ms4a7, Ms4a8a, Msx1, Musk, Mynn, Mzt1, Nadk, Necab3, Nexn, Nfkb2, Nhlrc3, Nipal4, Nkain3, Nlrc5, Nlrp9b, Nos2, Npr1, Npr2, Nptx2, Nr0b1,
Ntsr2, Nxn, Odad1, Odad2, Id3, Or52d1, Or5ar1, Or6n1, Otx2, Padi2, Papss2, Pax3, Pax6, PCDHGB3, Pcdhgb6, Pcdhgb7, Pde6c, Pdia4, Pkd2l2, Plpp2, Pltp, Plxnb2, Pnma5, Ppil6, Ppwd1,
Prdx6, Prelp, Prss35, Psmg3, Ptpdc1, Rassf1, Rassf9, Rbpms, Rcn1, Reg3a, Rhbdd1, Rhbg, Riiad1, Rras, Rsph14, Rwdd3, Samd11, Scgn, Sdc2, Sebox, Serp1, Serpinf2, Six5, Slc10a2, Rfc1,
Slc24a1, Slc25a18, Slc35e3, Slc39a11, Slc67a1, Sntb1, Sorbs3, Spag8, Spata18, Spdef, Spef2, Spp2, Sspo, St8sia2, Stk36, Stoml3, Suclg2, Susd2, Syk, Tac2, Taf4b, Tbc1d16, Tcf7l2, Tdrd1, Tekt1,
Tekt3, Tex11, Tex9, Tgif2lx1, Tlcd2, Tm4sf1, Tm7sf3, Tmed1, Tmem107, Tmem176b, Tmem67, Tmem8b, Tmtc4, Tnfsf8, Tom1l1, Trim55, Trim8, Trpm1, Ttc29, Ttll6, Ttll9, Tulp3, Txnip, Ubn2, Ubqlnl,
Ubxn10, Ugt2a1, Ugt2a2, UGT2B7, Ush2a, Usp53, Vrk2, Vwa3a, Wdr27, Wfdc1, Wfikkn2, Wrn, Wwp2, Wwtr1, Xkr8, Ybey, Zbbx, Zbtb7b, Zdhhc1, Zfp354a, Zfp467, Zkscan17, Zmynd10, ZNF384, ZNF726,
Znrf4

Down-regulated or lower (300):
Zc3hc1, Phlda2, Grm1, Sost, Pdilt, Exosc6, Nmrk1, Scn4a, Abcc1, Pkp3, Zfp771, St6galnac6, Glra4, Rccd1, Sdcbp, Endou, Aplf, Osgin2, Tle1, Fgfr1op2, Tmem19, C9ORF16, Ulk4, Cops8, Cd1d1,
C14ORF159, Tbpl1, Marco, C14ORF105, Usp20, C1ORF116, Cxcl16, Mei1, Evc2, Corin, Tbl3, Klhl29, Thg1l, Proz, Mrps21, Pak6, Prkci, Csnk1g2, Tipin, Pold4, Zfr, Btg3, Zfp112, Engase, Snx7,
Washc3, Clip1, Gpx6, Cimap1d, Abcc8, Apba2, Cib3, Kcnq4, C15ORF52, Mettl6, Rapgef3, C4ORF22, Procr, Trmt6, Zbtb43, C1qtnf12, Unc119b, Eid3, Nasp, Sdf2l1, Mrps35, Mta2, Wdr11, Zic4, Slc12a8,
Kmt5c, Gsto1, Galnt11, Igsf3, Micu1, Pcdhb12, Krt23, Ranbp3, Lrrc49, Rnpepl1, Mrps12, Adrb2, Tmem184b, Akap3, Surf2, Atf6, Ptpn22, Tbx15, Lipc, C3ORF38, Larp4b, Junb, Ggt6, Ftsj1, Il7,
Ush1c, Syce2, Entr1, Bax, Usp13, Shb, Trim54, Zdhhc16, Slc25a30, Nsun5, Phkg2, Rps6kl1, Nr1h3, Tfb1m, Commd9, Acads, Slc25a22, Fkbp8, Col4a2, Tmem139, Cckar, Stam, Pdcd11, Insr, Arfip1,
P4ha2, Polr3gl, Nuak1, Tmem140, Ppp1r9b, Gpatch1, Saa1, Taok3, Lysmd1, Nog, Pcmtd1, Vps4a, Zcchc4, Tnnt3, Usp48, Pdss2, Psmb7, Cd302, Dpf2, Igf2bp3, Rnf40, Zik1, Htr7, Mrpl12, Dhcr7,
Hspa14, Trmt5, Tm6sf1, Zfat, Tnn, Nfu1, Kin, Iqcc, Mef2d, Ensa, Glis1, Pkp2, Iapp, Slc27a3, Bicdl1, Fam199x, Arhgef18, Senp1, Gdi2, Neurog1, Odf4, Vcpip1, Ankrd35, Gtf2h1, Eloc,
Map3k13, Dvl2, Mrps18b, Arhgef9, Mark2, Slc16a8, Zxdc, Tac1, C21ORF59, C20ORF24, B3gnt8, Ciapin1, Pde10a, Snu13, Rab7b, Prelid3a, Xdh, Yju2b, Phtf1, Gtf2f2, Cpap, Gnmt, Hycc2, Itgb3, G0s2,
Gtf2h2, Atp6v1b1, Zyx, Zfp804a, Hmox2, CCL21, Kif2c, Txlna, Pof1b, Fbxo2, Bmper, Ganc, Bud23, Slc45a1, Pyroxd1, Zfp143, Sftpd, C1ORF68, Hcn1, Tfec, Tmem131, Zbtb38, Gypc, Pphln1, Ddx21,
Lgals2, Brix1, Niban1, Lcor, Yeats2, Rexo2, Crispld2, Thbs1, Hnrnpu, Rgs3, Clip4, Angptl2, Slc16a6, Edf1, C5ORF47, Nipbl, Cth, Kdg4, Rufy4, Or13g1, Lsm4, Fpr2, Lrrc26, Crem, C2ORF47,
Rusc1, Ripk2, Stn1, Tead4, Gsdma, Utp6, Zfp750, Luc7l, Klhl24, Ccdc14, Nfasc, Khdrbs1, Lsm2, Rundc1, Snrpb2, Phf12, Six1, Kcnh3, Ndufv3, Aoc3, Tmem128, Lcmt1, Rarres1, Trappc1, Ttc23,
Tnpo3, Azin1, Gpt, Slitrk5, Dffa, Dse, Wdr70, Pipox, Ipo9, Cndp2, Pctp, Htra1, Gstm5, Jam2, Rbp7, Ipo13, Oaz2, Sytl5, Myo5b, Hdlbp, Boll, Rnf167, Tbr1, Ap4b1, Lrfn4
